Organism: Mus musculus
Source: Gene Ontology annotations
Aspect: biological process
Evidence codes: IMP mutant phenotype

Genes annotated directly (1):
- Shox2 (SHOX homeobox 2): involved in, IMP PMID:19166829

Further genes annotated to more specific terms (1):
- Mef2c (myocyte enhancer factor 2C)

GO term: sinoatrial valve development
The progression of the sinoatrial valve over time, from its formation to the mature structure.
Identifier: GO:0003172
Synonyms: SA valve development
Parent terms: is a heart valve development
Child terms with annotated genes: sinoatrial valve morphogenesis (1)
